GO term: protein-cysteine S-myristoyltransferase activity
Species: Xenopus laevis
Database: Gene Ontology annotations
Description: Catalysis of the transfer of a myristoyl (systematic name, tetradecanoyl) group to a sulfur atom on a cysteine residue of a protein molecule in the reaction: tetradecanoyl-CoA + L-cysteinyl-[protein] = CoA + S-tetradecanoyl-L-cysteinyl-[protein].
Identifier: GO:0019705
Parent terms: is a myristoyltransferase activity; is a protein-cysteine S-acyltransferase activity
Aspect: molecular function
Evidence codes: IEA electronic annotation

Genes annotated directly (1):
- zdhhc15.L (zinc finger DHHC-type containing 15 L homeolog): enables, IEA
